Structure: radius-ulna cartilage condensation
Species: Mus musculus
Database: Alliance of Genome Resources curated wild-type expression
Identifier: EMAPA:17711
Parent terms: is a forelimb cartilage condensation; part of forearm mesenchyme
Aspect: anatomical structure

Genes expressed here (16):
- Bglap (bone gamma carboxyglutamate protein): (TS21, RNA in situ) PMID:10495271
- Bglap2 (bone gamma-carboxyglutamate protein 2): (TS21, RNA in situ) PMID:10495271
- Cmklr1 (chemerin chemokine-like receptor 1): (TS21, RNA in situ) PMID:9144535
- Col2a1 (collagen, type II, alpha 1): (TS21, RNA in situ) PMID:10495271; (TS21, immunohistochemistry) PMID:9449075
- Cpxm1 (carboxypeptidase X, M14 family member 1): (TS21, RNA in situ) PMID:10073577
- Fancc (Fanconi anemia, complementation group C): (TS21, RNA in situ) PMID:8789444
- Flnb (filamin, beta): (TS21, knock-in reporter) PMID:17635842
- Gdf5 (growth differentiation factor 5): (TS21, RNA in situ) PMID:14613311
- Hoxa10 (homeobox A10): (TS21, RNA in situ) PMID:8625796
- Hoxa11 (homeobox A11): (TS21, knock-in reporter) PMID:18942146
- Hoxd11 (homeobox D11): (TS21, RNA in situ) PMID:8625796
- Ihh (Indian hedgehog): (TS21, RNA in situ) PMID:10495271
- Runx2 (runt related transcription factor 2): (TS21, RNA in situ) PMID:10495271
- Sema3a (sema domain, immunoglobulin domain (Ig), short basic domain, secreted, (semaphorin) 3A): (TS21, knock-in reporter) PMID:9331345
- Sox9 (SRY (sex determining region Y)-box 9): (TS21, RNA in situ) PMID:21038449
- Spred2 (sprouty-related EVH1 domain containing 2): (TS21, knock-in reporter) PMID:20882678
